Relations of Homo sapiens MARCHF1 in MSigDB transcription factor motif sets, through Pathway Commons

MARCHF1 has its expression controlled by CEBPA; ESRRA; FOXO4; HSF2; IRF1; IRF2; JUN; NFE2L1; PAX2; PAX8; POU3F2; REPIN1; SPI1; TP53.